Organism: Candida albicans SC5314
Source: Gene Ontology annotations
Aspect: biological process
Evidence codes: IEA electronic annotation

Genes annotated directly (1):
- SAC6 (fimbrin): acts upstream of or within, IEA

Further genes annotated to more specific terms (1):
- MYO2 (myosin 2)

GO term: formin-nucleated actin cable organization
A process that results in the assembly, arrangement of constituent parts, or disassembly of a formin-nucleated actin cable.
Identifier: GO:0110009
Parent terms: is a actin filament bundle organization
Child terms with annotated genes: formin-nucleated actin cable assembly (1)
